# chylomicron remnant

Organism: Canis lupus familiaris
Source: Gene Ontology annotations
Aspect: cellular component
Evidence codes: IEA electronic annotation

A lipoprotein particle that is derived from a mature chylomicron particle by the removal of triglycerides from the chylomicron core by lipoprotein lipase and the subsequent loss of surface components. It characteristically contains apolipoprotein E (APOE) and is cleared from the blood by the liver.

Genes annotated directly (1):
- APOE (apolipoprotein E): part of, IEA

Identifier: GO:0034360
Parent terms: is a chylomicron
